Organism: Sus scrofa
Source: Gene Ontology annotations
Aspect: biological process
Evidence codes: IBA biological aspect of ancestor

Genes annotated directly (1):
- ICOS (inducible T cell costimulator): involved in, IBA

Further genes annotated to more specific terms (1):
- AIRE (autoimmune regulator)

GO term: T cell tolerance induction
A process involving any mechanism for tolerance induction in T cells.
Identifier: GO:0002517
Synonyms: T lymphocyte tolerance induction; T-cell tolerance induction; T-lymphocyte tolerance induction
Parent terms: is a tolerance induction
Child terms with annotated genes: peripheral T cell tolerance induction (1)
